Organism: Homo sapiens
Source: Enrichr library GO Biological Process 2026
Set type: genes annotated to a Gene Ontology biological process
Resource: http://www.geneontology.org/

Genes (9):
- APOH (apolipoprotein H)
- LIPC (lipase C, hepatic type)
- CETP (cholesteryl ester transfer protein)
- LPL (lipoprotein lipase)
- APOA2 (apolipoprotein A2)
- APOC2 (apolipoprotein C2)
- APOE (apolipoprotein E)
- LCAT (lecithin-cholesterol acyltransferase)
- APOA4 (apolipoprotein A4)

Set: Triglyceride-rich Lipoprotein Particle Remodeling (GO:0034370)
